Organism: Homo sapiens
Source: ChEA3 tissue library, fibroblast
Content: genes co-expressed with the factor in samples of this tissue

Co-expressed genes (300):
GUCY1A1, TDO2, REPS2, FOSB, FMO1, RASD1, EGR3, UBD, ZFHX3, OR2I1, C11orf96, STUM, HOXC12, XIRP1, TEX101, TGFB3, ATF3, LCP2, NR4A1, NOD2, HAS1, BARX1, CCL4, NFATC2, SLAMF8,
CXCL13, CCL18, TSPAN11, CSRNP1, TSPAN7, CXXC4, ZIC5, ENPEP, PTPRE, KIAA1217, CH507-42P11.8, SPON1, FCGR3A, PNRC1, IGHV4-34, C1QC, CCR7, FMOD, DLL1, GEM, PI15, KDM6B, SERPING1, TNFAIP3, IGHV1-3,
GBP5, GSG1L, LBP, HCK, CHRDL2, C1QA, COL6A5, OR1D4, ZFP36, EPSTI1, PLEK, CHST15, BMP8B, COX6CP17, CD86, IL10RA, FZD10, BHLHE40, IRF8, MAP3K8, CCR1, MRC1, OLFML2B, C1QB, PER1,
LHX8, RP11-432M8.2, IKZF1, CX3CL1, IGKV1D-16, TYMP, C2, PFKFB3, CTB-179I1.3, SASH3, SH2D2A, HLA-DRB4, ADAMTS4, CD53, CD74, COX4I2, POU3F3, GGT5, RP11-57B24.2, CYP7B1, GZMB, PTGDR, KLF9, TNN, CD2,
CCR5, LDLRAD4, CD3D, HLA-F, MYF5, DISP2, SOCS3, IL1RN, SPRR2A, CCN4, CEBPB, CHI3L2, PKNOX2, EGFL6, COL10A1, NKD2, IGLV3-25, FNDC1, SPARCL1, TNFSF10, PDZRN4, IL36G, CCL3, CRISPLD2, IDO1,
ASPN, CXCL9, JUN, GBP4, C4A, GLIS3, PRF1, BMP8A, SP8, PLXDC1, CXCL2, IGLV1-44, DUOXA2, IGLV3-12, IGKV1-12, XXBAC-BPG181B23.6, GBP1, RP11-466P24.5, FGD5, LILRA3, ACOD1, RNF144A, GBP2, NR4A2, CDR1,
CH17-224D4.2, HLA-V, LST1, MMP13, UBE2QL1, LEF1, NFIL3, DUSP1, CH507-152C13.3, JUNB, COL6A6, AC010184.1, RP1-21O18.3, SDK1, CEBPD, LY86, NCF4, RP11-44N21.2, PRDM1, GUCY1B1, NFKBIA, IL36A, HEY2, AEBP1, IFNG,
C1QTNF6, S100A12, SAMSN1, PDE4D, RP11-777B9.5, SPRR2D, GIMAP7, TNFSF11, HIVEP3, IGKV1-33, RAB11AP2, GZMH, RP11-485B17.9, ANGPTL2, GARIN4, MMP11, LGALS9, C4B, XXBAC-BPG116M5.17, TTLL5, RAP1BP2, IGHV5-51, PLEKHG1, JUND, RP6-29D12.3,
LILRB2, APOL6, RP1-69E11.3, SDHDP2, RBM17P4, PPBP, IGHV1-69-2, MEIS2, ALAS2, AC064853.3, FAM20A, AKAP13, HLA-DRA, MARK2P6, IRF1, GPA33, F13A1, ANTXR1, RP11-727A23.8, DTX1, CTSG, XRN1, FOXO1, CD3E, CIMAP1B,
GIMAP5, WIPF1, SPATA20P1, IL1R1, CSGALNACT1, TNFRSF6B, TLR8, IGLV3-1, RP11-294C11.10, IL36RN, KIF18BP1, HCAR2, RP11-467P22.5, PAX7, PDPN, VCAM1, SPRR3, SUSD6, RNF148, IER3, ISM1, FOS, CTB-118P15.3, SP6, HLA-DQA2,
MAFB, RP11-686D22.10, RP11-598D12.1, CALML3, TRAJ22, STEAP2, KIF26B, GSC, RNASE7, HSPA1A, OR5C1, IGKV1OR22-1, FOLR2, BST2, RP11-307N16.6, CXCR3, COL24A1, MAS1LP2, IGKV6D-41, NEFH, ITPRIP, RUNX2, NFATC1, SELL, LY75-CD302,
NFKBIZ, HLA-DRB1, NPBWR2, AVPR1A, CST7, AFAP1L2, VSIG4, ADAMTS2, PIRT, KRT24, MXRA5, RP11-536C10.5, GOLM1, Z98941.1, IGHM, HTRA3, TNFRSF21, PMEPA1, CTSS, F5, CH17-212P11.5, KRTAP9-11P, CXCL11, SIGLEC1, NHSL2

Transcription factor: NR4A3 (nuclear receptor subfamily 4 group A member 3)
